Hypertension
Homo sapiens, Comparative Toxicogenomics Database

Identifier: MESH:D006973

Marker or mechanism genes (189):
- TRPC5: PMID 17351372
- CBS: PMID 18224302
- UMOD: PMID 22228705
- ACE: PMID 15773232, 17473847, 20237592, 27847271
- IKBKB: PMID 27659729, 32147540
- PROC: PMID 22352330
- JUN: PMID 24039778
- SLC6A18: PMID 15121838
- PRKCD: PMID 23973649
- GSTT2: PMID 22228705
- AGT: PMID 10400907, 10526905, 11459117, 11501062, 12084390
- TLR4: PMID 27292124, 32147540
- MYD88: PMID 27292124
- NOS2: PMID 18605955, 25101153, 27292124
- GSK3B: PMID 22982863
- LPL: PMID 22228705
- NHERF2: PMID 22228705
- RELA: PMID 19018797, 27659729, 32147540
- CRHR2: PMID 10742107
- VAV3: PMID 21115475
- HP (haptoglobin): PMID 16597321
- MMP9: PMID 21051829
- ATP2B3: PMID 23416519
- TGM2 (transglutaminase 2): PMID 17898543
- CETP: PMID 20511482
- ACE2: PMID 12075344, 15833808, 17473847, 18391097, 19221212
- AOC1 (amine oxidase copper containing 1): PMID 6218830
- COL1A1: PMID 11682445
- NOS3: PMID 11457755, 12947532, 16331104, 19008412, 19407804
- ADD1: PMID 15773232, 19199261
- ADRB1: PMID 10673262, 9260993
- OLR1: PMID 22352330
- PLAT: PMID 22352330
- LEP: PMID 12050272, 16827954, 25205467, 27226618
- SCNN1B: PMID 15174897, 15198480, 19344079
- TIMP1: PMID 21051829
- CXCL2: PMID 22352330
- FN1: PMID 11682445, 17324946
- AQP1: PMID 22228705
- GSTT1: PMID 22228705
- CD36: PMID 18587397
- CYP4F2: PMID 27568038, 30932691
- F12: PMID 6383834
- ABCC1: PMID 17272743
- HRH2: PMID 30310171
- NPPB (natriuretic peptide B): PMID 19219041, 24039778, 30310171, 32147540, 9194512
- SLC12A3: PMID 18480177
- SERPINE1: PMID 21051829, 22352330
- ORAI1: PMID 19897708
- INPPL1 (inositol polyphosphate phosphatase like 1): PMID 15220217
- TACR1: PMID 21294877
- CYBA: PMID 16685210, 17324946, 20505675, 32147540
- AGER: PMID 32147540
- ATP1A2: PMID 16166162, 16243970
- ERAP1: PMID 13678427
- KCNJ1: PMID 22228705
- VDR: PMID 11335187
- SELP (selectin P): PMID 15513305
- MYH7: PMID 32147540
- CYBB: PMID 16685210, 21593737, 27659729, 27847271, 32147540
- APOE: PMID 20720404, 22228705
- TNF: PMID 18605955, 27292124, 27659729, 27847271, 32147540
- PTGS2: PMID 14757778, 15834289, 20667508, 22349312
- GJA4: PMID 16448880
- GNRH1: PMID 6350720
- GNAS: PMID 9506701
- ELN: PMID 17039479
- HTR2B: PMID 8627522
- EDN1: PMID 10474778, 10669576, 11847185, 12149661, 12425201
- HSD11B2: PMID 11082157, 7670488, 9683905, 9707624
- NOX4: PMID 27659729, 27847271, 32147540
- AIF1: PMID 32147540
- MTOR: PMID 19289642
- CCL2: PMID 20667508, 27292124
- ADIPOQ (adiponectin, C1Q and collagen domain containing): PMID 12860835
- AR: PMID 10523385
- GLP1R: PMID 22228705
- FXYD2 (FXYD domain containing ion transport regulator 2): PMID 22228705
- AOC3: PMID 23154672
- GUCY1A1: PMID 18339647
- CYP4A10: PMID 16691295
- ALOX15: PMID 22467300
- PLG: PMID 6383834
- MC2R: PMID 11082157
- ADCY5: PMID 12717102
- DUSP5: PMID 25397684
- SCNN1A: PMID 11752024, 23348737
- PTEN: PMID 15646324
- APOA1: PMID 18224302
- HMOX1 (heme oxygenase 1): PMID 16959961, 22349312, 22352330
- SOD3: PMID 16864745, 17023265
- GJA1: PMID 16448880, 36720419
- KNG1: PMID 7027322
- GAD1: PMID 32165127
- GCLC: PMID 22228705
- HRH3: PMID 9050021
- PPBP: PMID 15513305, 6192689
- HSD11B1: PMID 15199296, 21786805, 9683905
- GAL: PMID 10818254
- REN: PMID 1071603, 1149188, 11501062, 12414515, 12600921
- NR3C1: PMID 18434569, 20659135
- STK11: PMID 19289642
- CCN2: PMID 16685210
- CRP: PMID 14620923, 16680063, 19770776, 20667508
- GJA5: PMID 19109587
- IER3: PMID 20713914
- REN2: PMID 12512695, 12586211, 9595497, 9869009
- COL3A1: PMID 11682445
- IL1B (interleukin 1 beta): PMID 27292124, 27659729, 27847271, 32147540, 32165127
- CPT1B: PMID 11416217
- TP53 (tumor protein p53): PMID 22228705
- GP1BA (glycoprotein Ib platelet subunit alpha): PMID 22352330
- AVP: PMID 1663982, 19133994, 3346065, 4040330, 6367368
- UTS2: PMID 16160878
- ALAD: PMID 20123609
- SLC12A2: PMID 17259435
- ANXA1: PMID 22228705
- VWF: PMID 12149661, 12425201, 22352330
- LEPR: PMID 22949526
- GSTA5: PMID 22228705
- BDKRB2: PMID 10614985
- CAT: PMID 11479740, 20667508, 21593737, 22228705
- SOD1 (superoxide dismutase 1): PMID 25101153, 32165127, 9024144
- IGF1: PMID 19502719, 22228705
- WNK1: PMID 22949526
- GSTP1: PMID 24915237
- PPARA: PMID 16054168, 19834340
- NFE2L2: PMID 32165127
- AGTR1 (angiotensin II receptor type 1): PMID 22728133, 27847271
- NCF1: PMID 16331104, 17324946, 19018797, 32165127
- POMC (proopiomelanocortin): PMID 10100081, 10474778, 10513829, 10658937, 11071300
- ECE1: PMID 12566389
- PTH: PMID 1930854
- CELA2A: PMID 21602471
- CACNA1C: PMID 22949532
- ADRA2A: PMID 10694191
- ICAM1: PMID 12149661, 12425201
- FOS: PMID 12044476, 24039778
- KCNMB1: PMID 17700361
- CACNA2D1: PMID 22949532
- BCL2: PMID 10075388
- TH: PMID 27659729, 32147540, 32165127
- CMA1: PMID 14620933
- NPPA: PMID 12940879, 19219041, 24039778, 2526952, 32147540
- ATP1A1: PMID 23416519
- NEDD4L: PMID 18524855, 23348737
- CAV1: PMID 1798635
- RALBP1: PMID 23821548
- MOXD2P: PMID 3814904
- GPX1: PMID 21593737
- GCG: PMID 22228705
- DRD2: PMID 11566895
- SCNN1G: PMID 15198480
- ITM2B: PMID 22228705
- GNB3: PMID 15961981, 16141801
- LHB: PMID 6350720
- AGTR2: PMID 15710752
- EDN3: PMID 2059916
- GCH1: PMID 12855421
- REG3G: PMID 27798352
- ATP2B1: PMID 19430479
- STIM1: PMID 19897708
- GRK2: PMID 11901213
- UCP2: PMID 16685210
- MDH1: PMID 22228705
- TRH: PMID 6350720
- EDNRA: PMID 12600921
- IL6: PMID 27292124, 27659729, 27847271, 32147540, 32165127
- TGFB1: PMID 11682445, 19018797
- INS: PMID 18360027, 9719048
- RPS6KB1: PMID 19289642
- NPTN: PMID 22228705
- EPO: PMID 10694834, 1516988
- TRPC3: PMID 17351372
- HMGB1: PMID 32147540
- SOD2: PMID 11834524, 21593737, 25101153
- PPARG: PMID 15199296, 19666838, 27292124
- INS2: PMID 29211853
- F11: PMID 6383834
- CYP1A1: PMID 20634294, 22995157
- MMP2: PMID 18836702
- NPR1: PMID 20881240
- WNK4: PMID 22949526
- TPM1 (tropomyosin 1): PMID 22228705
- SLC6A2: PMID 22533655
- AHR: PMID 21115475
- CLCNKA: PMID 18480177
- VCAM1: PMID 11834524, 19018797
- CXCR2: PMID 27678262

Therapeutic target genes (31):
- RGS2 (regulator of G protein signaling 2): PMID 1798635
- CALCA (calcitonin related polypeptide alpha): PMID 1849535, 9887042
- OXT (oxytocin/neurophysin I prepropeptide): PMID 18562099, 9334988
- UCN (urocortin): PMID 20237592
- SOD3 (superoxide dismutase 3): PMID 16864745, 17023265
- TLR3 (toll like receptor 3): PMID 35247710
- NPPA (natriuretic peptide A): PMID 12940879, 19219041, 24039778, 2526952, 32147540
- GJC1 (gap junction protein gamma 1): PMID 19109587
- HMOX1 (heme oxygenase 1): PMID 16959961, 22349312, 22352330
- PTPN1 (protein tyrosine phosphatase non-receptor type 1): PMID 28899902
- STK39 (serine/threonine kinase 39): PMID 22949526
- SOD1 (superoxide dismutase 1): PMID 25101153, 32165127, 9024144
- ALB (albumin): PMID 2526952
- GJA1 (gap junction protein alpha 1): PMID 16448880, 36720419
- ACE2 (angiotensin converting enzyme 2): PMID 12075344, 15833808, 17473847, 18391097, 19221212
- IGF1 (insulin like growth factor 1): PMID 19502719, 22228705
- NOS3 (nitric oxide synthase 3): PMID 11457755, 12947532, 16331104, 19008412, 19407804
- PPARG (peroxisome proliferator activated receptor gamma): PMID 15199296, 19666838, 27292124
- KLK1 (kallikrein 1): PMID 14568997
- NPPB (natriuretic peptide B): PMID 19219041, 24039778, 30310171, 32147540, 9194512
- PPARA (peroxisome proliferator activated receptor alpha): PMID 16054168, 19834340
- POMC (proopiomelanocortin): PMID 10100081, 10474778, 10513829, 10658937, 11071300
- OXSR1 (oxidative stress responsive kinase 1): PMID 22949526
- INS (insulin): PMID 18360027, 9719048
- ATOX1 (antioxidant 1 copper chaperone): PMID 22753205
- FNDC5 (fibronectin type III domain containing 5): PMID 32165127
- FGF21 (fibroblast growth factor 21): PMID 29706566
- LTF (lactotransferrin): PMID 24587916
- RGS5 (regulator of G protein signaling 5): PMID 1798635
- HIF1A (hypoxia inducible factor 1 subunit alpha): PMID 22349312
- PTGS2 (prostaglandin-endoperoxide synthase 2): PMID 14757778, 15834289, 20667508, 22349312
